RIBAVIRIN
Homo sapiens, Probes & Drugs

Targets (17):
- LMNA (lamin A/C): biochemical pActivity 8.4
- IMPDH1 (inosine monophosphate dehydrogenase 1): inhibitor; biochemical pActivity 5.8; drug target
- SMN1 (survival of motor neuron 1, telomeric): biochemical pActivity 4.68
- ALDH1A1 (aldehyde dehydrogenase 1 family member A1): biochemical pActivity 4.6
- ADORA1 (adenosine A1 receptor): biochemical pActivity 5.13; cellular pActivity 5.13
- GLA (galactosidase alpha): biochemical pActivity 4.3
- CYP3A4 (cytochrome P450 family 3 subfamily A member 4): biochemical pActivity 6.1
- THPO (thrombopoietin): biochemical pActivity 4.9
- PBRM1 (polybromo 1): cellular pActivity 4.66
- TSHR (thyroid stimulating hormone receptor): biochemical pActivity 4.8
- IMPDH2 (inosine monophosphate dehydrogenase 2): inhibitor; biochemical pActivity 5.8
- EIF4E (eukaryotic translation initiation factor 4E): biochemical pActivity 5.08
- PMP22 (peripheral myelin protein 22): biochemical pActivity 4.62
- BLOC1S6 (biogenesis of lysosomal organelles complex 1 subunit 6): cellular pActivity 4.66
- PB2: cellular pActivity 4.66
- TOP1 (DNA topoisomerase I): biochemical pActivity 4.18
- CHRM1 (cholinergic receptor muscarinic 1): biochemical pActivity 7.3
